# very long-chain fatty acid catabolic process (GO:0042760)

Organism: Mus musculus
Source: miEAA, GO Annotations indirect mature

microRNAs (35):
mmu-miR-466m-5p mmu-miR-129-1-3p mmu-miR-709 mmu-miR-3064-5p mmu-miR-466j mmu-miR-210-3p mmu-miR-9-5p mmu-miR-5125 mmu-miR-669m-5p mmu-miR-3110-5p mmu-miR-501-5p mmu-miR-466f mmu-miR-3085-3p mmu-miR-1971 mmu-miR-466n-5p mmu-miR-1896 mmu-miR-3087-3p mmu-miR-541-5p mmu-miR-34b-5p mmu-miR-362-5p mmu-miR-1897-5p mmu-miR-7b-5p mmu-miR-129-2-3p mmu-miR-3470b mmu-miR-466d-5p
mmu-miR-129-5p mmu-miR-298-5p mmu-miR-466h-5p mmu-miR-24-3p mmu-miR-466k mmu-miR-15a-5p mmu-miR-345-3p mmu-miR-466l-5p mmu-miR-466i-5p mmu-miR-1981-5p
